TG(18:4(6Z,9Z,12Z,15Z)/o-18:0/20:4(8Z,11Z,14Z,17Z))
Homo sapiens, Harmonizome dataset HMDB Metabolites of Enzymes

Link: http://www.hmdb.ca/metabolites/HMDB55532
Set type: metabolite
Association: protein-metabolite associations by manual literature curation
Measurement: association by literature curation

Genes (34):
- CPT1A (carnitine palmitoyltransferase 1A)
- CES1 (carboxylesterase 1)
- APOA1 (apolipoprotein A1)
- LPL (lipoprotein lipase)
- APOA4 (apolipoprotein A4)
- PNPLA3 (patatin like domain 3, 1-acylglycerol-3-phosphate O-acyltransferase)
- MOGAT2 (monoacylglycerol O-acyltransferase 2)
- MTTP (microsomal triglyceride transfer protein)
- LIPA (lipase A, lysosomal acid type)
- CD36 (CD36 molecule (CD36 blood group))
- PNLIP (pancreatic lipase)
- LIPC (lipase C, hepatic type)
- PNLIPRP2 (pancreatic lipase related protein 2 (gene/pseudogene))
- CPT1B (carnitine palmitoyltransferase 1B)
- MOGAT1 (monoacylglycerol O-acyltransferase 1)
- APOE (apolipoprotein E)
- P4HB (prolyl 4-hydroxylase subunit beta)
- APOB (apolipoprotein B)
- MOGAT3 (monoacylglycerol O-acyltransferase 3)
- DGAT2 (diacylglycerol O-acyltransferase 2)
- MGLL (monoglyceride lipase)
- PNPLA4 (patatin like domain 4, phospholipase and triacylglycerol lipase)
- LIPE (lipase E, hormone sensitive type)
- APOA5 (apolipoprotein A5)
- APOC3 (apolipoprotein C3)
- CETP (cholesteryl ester transfer protein)
- CPT2 (carnitine palmitoyltransferase 2)
- LIPG (lipase G, endothelial type)
- CEL (carboxyl ester lipase)
- PLB1 (phospholipase B1)
- DGAT1 (diacylglycerol O-acyltransferase 1)
- SLC27A1 (solute carrier family 27 member 1)
- LIPF (lipase F, gastric type)
- PNLIPRP1 (pancreatic lipase related protein 1)
